MAP3K3 human kinase ARCHS4 coexpression
Homo sapiens, Enrichr library ARCHS4 Kinases Coexp

Set type: genes whose expression correlates most with the named gene across public RNA-seq samples
Resource: http://amp.pharm.mssm.edu/archs4

Genes (299):
AKNA, RASSF5, PKN1, C11orf21, VASP, OR52K3P, MOB3A, ALOX5, MGAT1, RIN3, R3HDM4, IL10RA, SMAP2, FFAR2, LILRA6, WIPF1, ATP2A3, ADGRE5, PLCB2, EML3, CYBB, STX11, ADCY7, NLRC4, FCN1,
SSH2, THEMIS2, CSNK1G2, NCF4, GRK2, GPSM3, PXN, TLR6, HLA-A, SELL, PSTPIP1, PILRA, PRMT2IP, CTB-133G6.1, SLC46A2, CCDC88B, STAT5B, PHC2, CHST15, TLR1, SIGLEC9, LAPTM5, RARA, ABTB1, ZBTB7B,
ZYX, MAP3K11, PREX1, LYN, NCF2, TNFRSF1B, MBOAT7, RASGRP4, LRP10, ADGRE3, NLRC5, MYD88, ATG16L2, LFNG, MSRB1, RASSF3, DENND3, ANXA11, DHX34, APBB1IP, EVI2B, C5AR1, DYSF, UNC13D, TLR4,
OSCAR, ATG2A, STAT6, ZDHHC7, GIMAP8, IL6R, RIPOR2, SLC6A6, IGF2R, CTD-2207O23.3, RNF149, AC093162.5, ARHGEF18, CDC42SE1, SBNO2, ABCA7, ISY1-RAB43, FRAT2, LITAF, ARHGAP25, SASH3, TMC8, HLA-E, ARHGEF1, GLT1D1,
JAML, IQSEC1, KDM6B, MCL1, TXNIP, MMP25, CEACAM3, DNM2, LIMD2, MED25, CXCR2, OGFR, ADAM8, ITGAL, ICAM3, BTN3A1, PIK3R5, SH3BP1, PARVG, ARHGAP30, KLF13, AQP9, FGD3, GNAI2, SORL1,
TNFRSF1A, LILRA1, ITGB2, STK10, RGS14, LSP1, LLNLF-173C4.2, ARAP3, SUN2, RASSF2, CYTH1, S1PR4, ARHGAP9, FPR2, CLEC12A, CD300LB, PPM1M, SIPA1, CPPED1, PIK3CD, LCP2, C19orf38, YPEL3, RP11-206L10.2, WDTC1,
FGL2, CSK, SHKBP1, HLA-B, MNDA, ZNF276, PROK2, RNF166, CYTH4, CTDSP2, PBX2, SIRPB1, RGS19, FGR, IFITM2, FAM157A, FPR1, NCF1C, TMEM71, HK3, CSF2RB, FCGR3A, EFHD2, FAM78A, NCF1,
CYBC1, NCF1B, MYO9B, SH3BP5L, DOK3, TCIRG1, ARAP1, TRIM25, ZNF467, PPP1R9B, XPO6, DOCK8, FKBP8, DENND4B, FBRS, FLI1, TRANK1, MPEG1, NOD2, RAB43, PACS1, MEFV, RNPEPL1, SPI1, PLBD1,
SIGLEC14, SIRPB2, SELPLG, AC018755.18, SEMA4D, NFAM1, FRAT1, ITGAM, NADK, AOAH, LRRC25, RASGRP2, EHBP1L1, ARHGAP27, LILRB3, HRH2, HCK, ADGRG3, CTSS, FMNL1, FLOT2, MSN, TGFBR2, TGFB1, PPP1R18,
ARHGAP4, AP5B1, SECTM1, TRAPPC14, BCL6, TLN1, DEF6, DPEP2, SLC11A1, GRK6, CFP, SLC45A4, ITM2B, VNN2, CTDSP1, SIGLEC5, HLA-C, ARRB2, PTPN6, FCGR3B, PRKCD, ZDHHC18, PECAM1, CLEC7A, PTPRJ,
TLR8, DBNL, ARHGAP45, P2RY13, CYBA, RELT, KLF2, SH3BP2, COTL1, RPS6KA1, MXD1, IL17RA, PLEKHO2, TLR2, PPM1F, TYK2, LCP1, CCR3, GMIP, IMPDH1, CXCR1, LRCH4, PSD4, STXBP2, NIBAN1,
AMPD2, CORO1A, HCLS1, TNFRSF14, RXRA, ITGAX, WAS, CSF3R, SLC12A9, LILRA2, DOCK2, NLRP1, PTAFR, LILRB2, MYO1F, TMC6, TBC1D10C, TFEB, TNFRSF10C, STK40, TREM1, NBEAL2, SAP25, FAM53B
